Structure: embryonic/larval dorsal vessel
Species: Drosophila melanogaster
Database: Alliance of Genome Resources curated wild-type expression
Description: A contractile tube in the embryo/larva that extends from immediately behind the posterior commissure of T1 to the arthrodial membrane of A7, into which it inserts via two caudally directed muscles which connect to lateral apodemes in A8. Throughout its length, its lumen is enclosed by just two cardial cells. This single-cell thick layer of cardial cells is surrounded by a single-cell thick layer of pericardial cells, except in the posterior thorax. In this region, it is surrounded by lymph gland in the anterior thorax where it passes through the ring gland. The whole tube is attached to the anterior region of each abdominal segment boundary by alary muscles.
Identifier: FBbt:00001673
Synonyms: larval dorsal vessel
Parent terms: is a dorsal vessel; part of larval circulatory system
Child terms with annotated genes: embryonic/larval aorta (15); embryonic/larval heart (37); larval cardial cell (17); larval ostium (6)

Genes expressed here (158):
- 14-3-3zeta: (embryonic stage, in situ reporter)
- 18w: (embryonic stage 16, northern) PMID:7848870; (embryonic stage 16, in situ reporter) PMID:7848870; 10 more
- Abd-B (Abdominal B): (embryonic stage 16, immunohistochemistry) PMID:12397110
- Acer: (embryonic stage 14, RNA in situ) PMID:8973330; (embryonic stage 15, RNA in situ) PMID:8973330
- Ack-like: (embryonic stage 14, RNA in situ); (embryonic stage 13, RNA in situ); 2 more
- Act57B: (larval stage, RNA in situ) PMID:21237266
- Ama: (embryonic stage 16, protein expression) PMID:3141062
- AnxB10: (embryonic stage 15, RNA in situ); (embryonic stage 16, RNA in situ); 2 more
- apt (apontic): (embryonic stage 16, RNA in situ); (embryonic stage 14, immunohistochemistry) PMID:9384592; 10 more
- Atet (ABC transporter expressed in trachea): (embryonic stage 15, RNA in situ); (embryonic stage 13, RNA in situ); 2 more
- atos: (embryonic stage 15, RNA in situ); (embryonic stage 13, RNA in situ); 2 more
- beat-IIIc: (embryonic stage 15, RNA in situ); (embryonic stage 14, RNA in situ); 2 more
- bero: (embryonic stage 14, RNA in situ); (embryonic stage 16, RNA in situ); 2 more
- betaTub60D: (embryonic stage 17, in situ reporter) PMID:2654939; (embryonic stage 13, RNA in situ); 7 more
- bib: (embryonic stage 13, immunohistochemistry) PMID:9367444
- BicD: (embryonic stage 14, RNA in situ); (embryonic stage 15, RNA in situ); 2 more
- Btk: (embryonic stage 15, RNA in situ); (embryonic stage 16, RNA in situ); 2 more
- bw: (embryonic stage 14, RNA in situ); (embryonic stage 16, RNA in situ); 2 more
- bwa: (embryonic stage 14, RNA in situ); (embryonic stage 13, RNA in situ); 2 more
- CAP: (embryonic stage 14, RNA in situ); (embryonic stage 16, RNA in situ); 3 more
- CCT2: (embryonic stage 15, RNA in situ); (embryonic stage 13, RNA in situ); 2 more
- CG10479: (embryonic stage 14, RNA in situ); (embryonic stage 16, RNA in situ); 2 more
- CG11151: (embryonic stage 16, RNA in situ); (embryonic stage 15, RNA in situ); 2 more
- CG13196: (embryonic stage 16, RNA in situ); (embryonic stage 14, RNA in situ); 2 more
- CG13360: (embryonic stage 14, RNA in situ); (embryonic stage 15, RNA in situ); 2 more
- CG14207: (embryonic stage 15, RNA in situ); (embryonic stage 13, RNA in situ); 2 more
- CG1572: (embryonic stage 13, RNA in situ); (embryonic stage 16, RNA in situ); 2 more
- CG1648: (embryonic stage 13, RNA in situ); (embryonic stage 14, RNA in situ); 2 more
- CG17032: (embryonic stage 15, RNA in situ); (embryonic stage 16, RNA in situ); 2 more
- CG31145 (uncharacterized protein): (embryonic stage 16, RNA in situ) PMID:22900076; (embryonic stage 16, RNA in situ); 3 more
- CG31676: (embryonic stage 16, RNA in situ); (embryonic stage 15, RNA in situ); 2 more
- CG31808: (embryonic stage 14, RNA in situ); (embryonic stage 16, RNA in situ); 2 more
- CG33090: (wandering third instar larval stage, in situ reporter) PMID:19633663
- CG42268 (uncharacterized protein): (embryonic stage 15, RNA in situ); (embryonic stage 16, RNA in situ); 2 more
- CG42709: (embryonic stage 16, RNA in situ); (embryonic stage 15, RNA in situ); 2 more
- CG44247 (uncharacterized protein): (third instar larval stage, in situ reporter) PMID:31690598
- CG45263: (embryonic stage 16, RNA in situ); (embryonic stage 13, RNA in situ); 2 more
- CG4752: (embryonic stage 15, RNA in situ); (embryonic stage 13, RNA in situ); 2 more
- CG5080: (embryonic stage 15, RNA in situ); (embryonic stage 16, RNA in situ); 2 more
- CG5853: (embryonic stage 14, RNA in situ); (embryonic stage 15, RNA in situ); 2 more
- CG6040: (embryonic stage 13, RNA in situ); (embryonic stage 15, RNA in situ); 2 more
- CG8001: (embryonic stage 15, RNA in situ); (embryonic stage 14, RNA in situ); 2 more
- CG9338: (embryonic stage 15, RNA in situ); (embryonic stage 16, RNA in situ); 2 more
- chrb: (embryonic stage 13, RNA in situ); (embryonic stage 15, RNA in situ); 2 more
- cysu (Curly Su): (embryonic stage 15, RNA in situ); (embryonic stage 16, RNA in situ); 2 more
- dbr: (third instar larval stage, in situ reporter) PMID:31690598
- Dg: (embryonic stage 13, RNA in situ); (embryonic stage 16, RNA in situ); 5 more
- Doc3: (embryonic stage 15, RNA in situ); (embryonic stage 13, RNA in situ); 2 more
- drl: (embryonic stage 16, RNA in situ); (embryonic stage 14, RNA in situ); 2 more
- drongo: (embryonic stage 14, RNA in situ); (embryonic stage 13, RNA in situ); 2 more
- Dus2 (Dihydrouridine synthase 2): (embryonic stage 15, RNA in situ); (embryonic stage 14, RNA in situ); 2 more
- Dys (Dystrophin): (embryonic stage 15, RNA in situ); (embryonic stage 14, RNA in situ); 3 more
- dysf: (embryonic stage 14, RNA in situ); (embryonic stage 13, RNA in situ); 2 more
- E(spl)mbeta-HLH: (embryonic stage 15, RNA in situ); (embryonic stage 16, RNA in situ); 2 more
- Eb1 (Eb1): (embryonic stage 16, RNA in situ); (embryonic stage 14, RNA in situ); 2 more
- Ect3: (embryonic stage 16, RNA in situ); (embryonic stage 15, RNA in situ); 2 more
- ed: (embryonic stage 15, RNA in situ); (embryonic stage 14, RNA in situ); 2 more
- Esp: (embryonic stage 13, RNA in situ); (embryonic stage 16, RNA in situ); 2 more
- Fas3: (embryonic stage 13, RNA in situ); (embryonic stage 16, RNA in situ); 2 more
- Fhos: (embryonic stage 16, RNA in situ) PMID:24553290; (embryonic stage 16, in situ reporter) PMID:24553290
- flw (flapwing): (embryonic stage 15, RNA in situ); (embryonic stage 13, RNA in situ); 2 more
- fru: (third instar larval stage, in situ reporter) PMID:31690598
- fz2: (embryonic stage 17, RNA in situ) PMID:8717036; (embryonic stage 17, immunohistochemistry) PMID:8717036
- Galphao: (embryonic stage 16, in situ reporter) PMID:10352022; (embryonic stage 16, RNA in situ); 8 more
- GEFmeso: (embryonic stage 16, RNA in situ); (embryonic stage 16, RNA in situ) PMID:16581976; 3 more
- Grip (Glutamate receptor interacting protein): (embryonic stage 13, RNA in situ); (embryonic stage 14, RNA in situ); 2 more
- Gs1: (embryonic stage 16, RNA in situ); (embryonic stage 14, RNA in situ); 2 more
- gukh: (embryonic stage 15, RNA in situ); (embryonic stage 13, RNA in situ); 2 more
- H15: (embryonic stage 14, RNA in situ); (embryonic stage 13, RNA in situ); 2 more
- Hand: (embryonic stage 17, in situ reporter) PMID:20798602; (embryonic stage 17(iv), in situ reporter) PMID:20798602; 15 more
- Hel89B: (third instar larval stage, in situ reporter) PMID:31690598
- hid: (embryonic stage 15, RNA in situ); (embryonic stage 16, RNA in situ); 2 more
- Him: (embryonic stage 15, RNA in situ); (embryonic stage 16, RNA in situ); 2 more
- how: (embryonic stage 15, in situ reporter) PMID:9169854; (late embryonic stage, RNA in situ) PMID:9332381; 10 more
- Hs6st: (embryonic stage 14, RNA in situ); (embryonic stage 16, RNA in situ); 2 more
- Hsp83: (embryonic stage 13, RNA in situ); (embryonic stage 14, RNA in situ); 2 more
- htl: (embryonic stage 16, RNA in situ); (embryonic stage 13, RNA in situ); 2 more
- ine: (embryonic stage 14, RNA in situ); (embryonic stage 16, RNA in situ); 2 more
- kn: (embryonic stage 14, RNA in situ) PMID:17825045
- knrl (knirps-like): (embryonic stage 16, RNA in situ); (embryonic stage 14, RNA in situ); 2 more
- ko: (embryonic stage 17, RNA in situ) PMID:9311990; (embryonic stage 16, RNA in situ) PMID:9311990
- kon: (embryonic stage 15, RNA in situ); (embryonic stage 16, RNA in situ); 2 more
- l(1)G0196: (embryonic stage 16, RNA in situ); (embryonic stage 13, RNA in situ); 2 more
- l(2)00064: (embryonic stage, in situ reporter)
- l(2)03105: (embryonic stage, in situ reporter)
- l(3)A6-3-56: (embryonic stage 15, in situ reporter)
- lama: (embryonic stage 15, RNA in situ); (embryonic stage 13, RNA in situ); 2 more
- lin-28: (embryonic stage 13, RNA in situ); (embryonic stage 15, RNA in situ); 2 more
- Lrch: (embryonic stage 13, RNA in situ); (embryonic stage 16, RNA in situ); 2 more
- lwr: (third instar larval stage, immunohistochemistry) PMID:23213407
- mbc: (embryonic stage 16, northern) PMID:9245788; (embryonic stage 16, immunohistochemistry) PMID:9245788
- Mef2: (embryonic stage 15, immunohistochemistry) PMID:7839146; (embryonic stage 17, RNA in situ) PMID:8202544; 19 more
- Mes2: (embryonic stage 15, RNA in situ); (embryonic stage 14, RNA in situ); 2 more
- Mhc: (embryonic stage 16, immunohistochemistry) PMID:12397110
- mid: (embryonic stage 16, RNA in situ); (embryonic stage 13, RNA in situ); 2 more
- Mkp3: (embryonic stage 16, RNA in situ); (embryonic stage 15, RNA in situ); 3 more
- mlt (mulet): (embryonic stage 16, RNA in situ); (embryonic stage 15, RNA in situ); 2 more
- Mp: (embryonic stage 16, RNA in situ) PMID:19469789
- mthl5: (embryonic stage 13, RNA in situ); (embryonic stage 16, RNA in situ) PMID:22711569; 3 more
- nemy: (embryonic stage 14, RNA in situ); (embryonic stage 15, RNA in situ); 2 more
- Nep4 (Neprilysin 4): (embryonic stage 16, RNA in situ); (embryonic stage 15, RNA in situ); 2 more
- NetB (Netrin-B): (embryonic stage 16, in situ reporter) PMID:26840059; (embryonic stage, immunohistochemistry) PMID:8780646
- Nhe2: (embryonic stage 15, RNA in situ); (embryonic stage 16, RNA in situ); 2 more
- nuf: (embryonic stage 14, RNA in situ); (embryonic stage 13, RNA in situ); 2 more
- Nup154: (embryonic stage 14, northern) PMID:10511559
- odd: (embryonic stage 14, RNA in situ); (embryonic stage 16, immunohistochemistry) PMID:10960790; 3 more
- pain: (embryonic stage 17, RNA in situ) PMID:20824071
- Pak (p21-activated kinase): (embryonic stage 16, northern) PMID:8628256; (embryonic stage 15, northern) PMID:8628256; 2 more
- Patronin: (embryonic stage 16, RNA in situ); (embryonic stage 15, RNA in situ); 2 more
- Pcyt1: (embryonic stage 13, RNA in situ); (embryonic stage 14, RNA in situ); 2 more
- phtf: (embryonic stage 16, RNA in situ); (embryonic stage 15, RNA in situ); 2 more
- phu: (embryonic stage 13, RNA in situ); (embryonic stage 14, RNA in situ); 2 more
- Ppn: (embryonic stage 17, immunohistochemistry) PMID:12666201
- prc: (embryonic stage 13, RNA in situ); (embryonic stage 14, RNA in situ); 2 more
- Prip: (embryonic stage 15, RNA in situ); (embryonic stage 13, RNA in situ); 2 more
- Pvf2: (embryonic stage 14, RNA in situ) PMID:16651377
- Reg-5: (embryonic stage 15, RNA in situ); (embryonic stage 16, RNA in situ); 2 more
- RhoGAP68F: (embryonic stage 16, RNA in situ); (embryonic stage 13, RNA in situ); 2 more
- RluA-1: (embryonic stage 17, RNA in situ) PMID:21671225; (embryonic stage 16, RNA in situ) PMID:21671225
- Rx: (embryonic stage 16, RNA in situ); (embryonic stage 13, RNA in situ); 2 more
- scb: (embryonic stage 15, RNA in situ) PMID:9409675
- Sema5c: (embryonic stage 15, RNA in situ) PMID:10704872; (embryonic stage 15, RNA in situ); 6 more
- Septin2: (embryonic stage 13, RNA in situ); (embryonic stage 14, RNA in situ); 2 more
- Septin4: (embryonic stage 16, RNA in situ) PMID:18028112; (embryonic stage 15, RNA in situ) PMID:18028112; 1 more
- shg (shotgun): (embryonic stage 13, RNA in situ); (embryonic stage 17, RNA in situ) PMID:8598295; 4 more
- sktl: (embryonic stage 13, RNA in situ) PMID:9832529
- slp1: (embryonic stage, in situ reporter)
- sn: (embryonic stage 14, RNA in situ); (embryonic stage 13, RNA in situ); 2 more
- spg: (embryonic stage 16, RNA in situ) PMID:21283588
- spict: (third instar larval stage, in situ reporter) PMID:31690598
- Spn27A: (embryonic stage 15, RNA in situ); (embryonic stage 16, RNA in situ); 2 more
- sprt: (embryonic stage 13, RNA in situ); (embryonic stage 15, RNA in situ); 2 more
- Src64B: (embryonic stage 13, RNA in situ); (embryonic stage 16, RNA in situ); 2 more
- stac: (embryonic stage 17, in situ reporter) PMID:27323327; (embryonic stage 16, in situ reporter) PMID:27323327
- sty: (embryonic stage 15, RNA in situ) PMID:9458049; (embryonic stage 14, RNA in situ) PMID:9458049
- Sur: (embryonic stage 13, RNA in situ) PMID:10506204; (embryonic stage 13, RNA in situ); 12 more
- Syn2 (Syntrophin-like 2): (embryonic stage, RNA in situ) PMID:15161095
- Tehao: (embryonic stage 13, RNA in situ) PMID:12617819
- Tg: (embryonic stage 16, in situ reporter) PMID:18627097; (embryonic stage 13, RNA in situ); 5 more
- Timp: (embryonic stage 13, RNA in situ); (embryonic stage 15, RNA in situ); 2 more
- tin: (pupal stage, in situ reporter) PMID:16432241; (embryonic stage 17, in situ reporter) PMID:9034334; 10 more
- tnc: (embryonic stage 16, immunohistochemistry) PMID:22876194
- trbl: (embryonic stage 15, RNA in situ); (embryonic stage 13, RNA in situ); 2 more
- Tre1: (embryonic stage 16, RNA in situ); (embryonic stage 15, RNA in situ); 2 more
- trol: (embryonic stage 15, RNA in situ); (embryonic stage 13, RNA in situ); 4 more
- Tsp42El: (embryonic stage 14, RNA in situ); (embryonic stage 13, RNA in situ); 2 more
- Ttd14: (embryonic stage, in situ reporter)
- tup: (embryonic stage 16, RNA in situ) PMID:9115734; (embryonic stage 11, immunohistochemistry) PMID:9115734; 17 more
- Ubx: (embryonic stage 16, immunohistochemistry) PMID:12397110
- Unc-115a: (embryonic stage 14, RNA in situ); (embryonic stage 16, RNA in situ); 2 more
- Unc-115b: (embryonic stage 14, RNA in situ); (embryonic stage 13, RNA in situ); 2 more
- unc-45 (uncoordinated 45): (embryonic stage 16, immunohistochemistry) PMID:21285246
- unc-5: (embryonic stage 14, RNA in situ) PMID:21094637; (embryonic stage 16, immunohistochemistry) PMID:21094637
- uzip (unzipped): (embryonic stage 14, RNA in situ); (embryonic stage 16, RNA in situ); 2 more
- wnd: (embryonic stage 16, RNA in situ); (embryonic stage 14, RNA in situ); 2 more
- Zasp52: (embryonic stage 16, RNA in situ); (embryonic stage 13, RNA in situ); 2 more
- zfh1: (embryonic stage, immunohistochemistry) PMID:1680377; (embryonic stage, immunohistochemistry) PMID:22666326; 2 more
- zip: (embryonic stage 13, RNA in situ); (embryonic stage 14, RNA in situ); 2 more

Further genes annotated to more specific terms (34):
abd-A, Antp, arm, bab2, CG3156, crp, Crz, Delta, hth, ITP, jumu, Lim3, loh, numb, Oct-TyrR, org-1, Ork1, Piezo, pnt, rau, robo2, SclA, SclB, sd, sli,
stg, stumps, svp, Tina-1, Tl, Traf4, vkg, wg, Wnt4
